RBPJ (recombination signal binding protein for immunoglobulin kappa J region)
Homo sapiens, ChEA3 tissue library, breast

Content: genes co-expressed with the factor in samples of this tissue

Co-expressed genes (300):
PDGFA ETV1 AXL RNASEH2B TIAL1 HSD17B11 DPF3 EVI5 DAW1 SMURF2 CCRL2 STAMBPL1 DCUN1D3 GPR85 SRGAP2B COL13A1 KLHL4 RP11-113I24.1 PPM1N WNT3 SHC3 ACSL5 LAYN RIC8B ZEB1
UBTFL9 SCUBE1 BCDIN3D MYOG TRIM38 SLC30A7 MTHFD2P1 DNMBP SSH1 PCNX2 FLNC NECTIN3 CNKSR2 PCNX4 KLLN FAM76A TTC39C TOX4 LRTM1 ADGRF5 CELF4 ENOX1 TRAM2 SENP2 IL1RAPL1
LRRC37A PGBD1 ZC2HC1C PTGIR BCAT1 TMEM92 BDNF EMX2 ROR1 RP11-43P5.1 ZNF527 CCBE1 MCFD2 TIMM50 LCOR MAP7D3 TTLL5 EPG5 AC073055.2 ZNF578 SYT14 RPGRIP1 RNF150 EFR3B ZDHHC2
PAK3 CFL2 PTPRJ RNF8 FMR1 SYNJ2 DR1 ELAVL3 SH2B3 NHLRC2 GRM3 ERCC4 ZNF280B GABBR2 DPP6 PALM2AKAP2 COLEC12 SLX4IP SDC3 HDAC9 RSRC1 TRIM72 FEZ2 MINAR2 FGF5
PGBD4 KIAA1210 ETFBKMT EVI2A MICAL2 CDH4 WDR36 AC009237.17 AC009238.7 ADAMTS12 MAFF MAP1B E2F7 JADE1 XAGE1A CKAP2L PDE10A CLDND1 HS3ST3B1 EPHB2 MARCHF4 HMGN1P14 FOSL1 HMSD HRH1
MICU3 CTNNAL1 NCEH1 FAT4 RPS3AP46 PRKCA SPRED1 TOX2 S100A5 SCN9A ADAM8 FOXA2 LMO3 BAG2 ILDR2 CDC27 NABP1 XAGE1B CDC42EP3 ACO1 PNMA2 NFE2L3 GSTT4 ASAP1 EMP3
CLSPN CHST11 ZSWIM1 CPOX STK33P1 HMGA1 CTD-2369P2.10 ADAMTS16 SNAPC1 APBB1IP SEPTIN11 ANTXR2 CSF2 TGM2 ABL2 MAMLD1 DOCK4 IGDCC4 RGMB HEG1 MSN GPLD1 MIA2 GCNT2 MAPK14
TTL KHDC1 LHFPL4 VDAC1P8 FOXP2 CELF5 APCDD1L TSPAN5 ZSWIM6 ABC7-42418200C9.1 HOXD1 VIM SUZ12P1 AC091493.1 RPL7L1 RBL1 B3GALT1 KCTD14 SUPT3H SIAE LPAR1 TNFRSF13C STAG2 NT5E CEP152
TOR4A GPALPP1 LIX1L EXOSC9 MTCO2P16 DEK PDE7B SULT1A1 LPIN2 SRPK1 SLC30A4 CCDC50 CDCA7L ANKRD13C CDC42EP2 NCAPG CSF1 HABP4 TUBB DDX52 SMARCA1 SOAT1 SERTAD2 ETS1 PAFAH1B2
NAV3 NXPE3 ARHGAP29 FAM110B POU2F2 ADGRE5 BROX SORCS2 PBRM1 PMAIP1 GBP1P1 HPCAL1 PCDHB1 AC009237.16 CEP57 RFTN1 ARHGAP42 RP11-402G3.3 KCNJ15 RP11-793I11.1 ELK3 ARHGAP22 NMT2 PIK3C3 SMC3
NEK6 MTATP6P16 AC108463.2 EXT1 SLC36A4 SLC37A2 BCL10 TMEM171 CYP2U1 ARHGEF28 CLIC1 SLC43A3 BMP4 SGIP1 AP1M1 KPNB1 TCEAL9 RAB8B SRGAP2C PTCH2 OSBPL3 FRMD5 DDAH1 LANCL3 RUNX2
FZD2 NAP1L1 TEAD1 PLCL2 MUSK HYCC1 BIRC2 PPP1R18 RPP30 EIF5A2 BNIP3 PDE4A MYO9A FAM171A1 KCTD20 GTSE1 MCM8 ERRFI1 PYGO1 FOXF2 DIAPH3 EDIL3 NOL7 CCDC180 ZNF70
